# GOBP_POSITIVE_REGULATION_OF_PHOSPHOLIPID_BIOSYNTHETIC_PROCESS

Organism: Homo sapiens
Source: MSigDB 2026.2.Hs, GO biological process

positive regulation of phospholipid biosynthetic process

Members (14):
NR1H4, HTR2B, PLCH2, FABP3, ACSL3, DGKH, CHP1, RAB38, XBP1, HTR2C, PITPNM2, HTR2A, CAPN2, PITPNM1

Exact source: GO:0071073
